# dilated cardiomyopathy 1CC

Organism: Xenopus laevis
Source: Alliance of Genome Resources disease annotations
Evidence codes: IEA electronic annotation

A dilated cardiomyopathy that has material basis in mutation in the NEXN gene on chromosome 1p31.1.

Associated genes (2):
- nexn.L (nexilin F-actin binding protein L homeolog): implicated via orthology, IEA based on NEXN (Hsa)
- nexn.S (nexilin F-actin binding protein S homeolog): implicated via orthology, IEA based on NEXN (Hsa)

Identifier: DOID:0110424
Synonyms: CMD1CC
Parent terms: is a autosomal dominant disease; is a dilated cardiomyopathy
